Phenotype: abnormal tensor tympani muscle morphology
Species: Mus musculus
Database: Mouse Genome Informatics, Mammalian Phenotype annotations of single-gene genotypes
Description: any structural anomaly of the tiny striated muscle that originates superior to the pharyngotympanic tube, the sphenoid, and the temporal bone and inserts into the handle of the malleus; it tenses the tympanic membrane and dampens the movements of the auditory ossicles to prevent ear damage from loud sounds; it is innervated by the trigeminal nerve
Identifier: MP:0030159
Synonyms: abnormal tensor tympani morphology
Parent terms: is a abnormal tympanic cavity muscle morphology

Genes whose perturbation gives this phenotype (1):
- Hoxa2 (homeobox A2): Hoxa2<tm1Ipc>/Hoxa2<tm1Ipc> PMID:7903601
